Organism: Caenorhabditis elegans
Source: WormEnrichr library Anatomy AutoRIF Predicted zscore
Set type: genes predicted for the term from their co-expression with genes already linked to it

Genes (200):
aat-3, afd-1, agr-1, ajm-1, alg-1, apl-1, aqp-2, arrd-4, atf-2, atf-6, B0198.3, B0228.6, bed-2, bet-2, C05E11.3, C06B8.7, C16H3.3, C35E7.4, C52B9.8, cam-1, cbp-1, ccep-290, cdc-25.2, cdh-3, cdh-4,
cdh-9, ced-11, ceh-20, ceh-58, ceh-6, cfz-2, chd-3, chd-7, chts-1, clec-78, cnt-2, coh-1, col-121, col-76, crb-1, csk-1, cutl-28, cwn-2, D2005.6, daf-19, ddr-1, ddr-2, dep-1, dex-1, dgn-1,
din-1, dip-2, dlg-1, dpy-17, dpy-21, dpy-22, dpy-27, dyf-7, dys-1, ebax-1, efn-4, egl-27, egl-30, egl-46, ephx-1, eya-1, F07C6.4, F10G8.8, F11D5.1, F14B4.1, F20C5.6, F26F12.3, F38B6.6, F46H5.4, F47G4.4,
F52G3.1, F53B3.3, F53B3.5, faxc-1, flcn-1, fln-2, fmi-1, fmil-1, ftt-2, gei-4, gei-8, gogo-1, gpb-1, grdn-1, hbl-1, hlb-1, hmp-1, hmr-1, hst-3.2, ifa-3, igcm-1, igcm-2, igcm-3, inx-3, jac-1,
jmjd-3.1, K01A2.3, K09F5.6, K10C3.4, kal-1, ldb-1, let-526, lgl-1, lin-17, lin-59, lrch-1, lron-11, mab-20, madd-2, magi-1, mbk-2, mec-8, mel-11, mig-10, mig-15, mig-38, miz-1, myrf-2, nab-1, ncam-1,
ncx-3, nlr-1, nsy-4, osg-1, pha-4, plx-2, pop-1, pqn-15, pqn-41, pqn-73, pros-1, ptp-1, ptp-3, ptr-25, R03H10.2, R09E10.5, rga-2, rga-9, rhgf-2, rig-1, sam-10, sax-3, scd-1, sdn-1, set-16,
set-19, shn-1, skr-21, sma-1, smp-1, sor-1, spat-3, spc-1, src-1, sup-26, sup-37, syd-2, syd-9, syg-1, syg-2, T04F8.9, T09B4.5, T20F5.4, T26C12.3, tag-278, ten-1, tln-1, toca-1, tol-1, tsp-17,
ttbk-7, ttx-1, ttyh-1, unc-33, unc-44, unc-5, unc-6, unc-70, unc-73, unc-84, vab-1, vab-3, W03G11.4, W04A8.4, wnk-1, Y39G10AR.11, Y43F8C.3, Y64G10A.7, Y75B8A.6, zag-1, zfp-1, zig-10, ZK287.1, zoo-1, ztf-6

Gene list: dorsal-ventral
